Organism: Mus musculus
Source: MSigDB 2026.2.Mm, Mammalian Phenotype Ontology

Members (70):
Il4, Ccr1, Ifng, Tlr4, Tnfsf14, Cd19, Peli1, Dpp3, Spp1, Clec4e, Il13ra2, Adora2b, Retnla, Gstt2, Orai1, Adam17, Nfkb2, Il20rb, Grem2, Tlr2, Clec4n, Sdc1, Cd300a, Il19, Marchf7,
Pink1, Gpr34, Siglec1, Zc3h12d, Tnfrsf14, Ebi3, Il17rb, Mgat5, Dusp4, Flg, Tnfsf12, Hdac11, Rgs16, Lif, Pilrb1, Icosl, Tnfsf13, Havcr1, Cd44, Ccr6, Mefv, Col10a1, Il4ra, Prf1, Card9,
Sash3, Ccl2, Lpar2, Fos, Tnfrsf21, Nfil3, Clec4d, Ccr4, Gfi1, Mir155, Itk, Fcer1g, Hdac6, Il13, Grn, Tfpi2, Adora2a, Lat2, Tigit, Myd88

Set: MP_ABNORMAL_INTERLEUKIN_10_SECRETION
anomaly in the production or release of a cytokine produced by a variety of cell types, including T-cells, monocytes, dendritic cells and epithelial cells that exerts a variety of effects on immunoregulation and inflammation
Exact source: MP:0008659
